Set: kcna4
Organism: Homo sapiens
Source: Harmonizome dataset GeneRIF Biological Term Annotations
Set type: biological term
Association: gene-biological term associations from literature-supported statements describing functions of genes
Measurement: association by literature curation
potassium channel, voltage gated shaker related subfamily A, member 4. Potassium channels represent the most complex class of voltage-gated ion channels from both functional and structural standpoints. Their diverse functions include regulating neurotransmitter release, heart rate, insulin secretion, neuronal excitability, epithelial electrolyte transport, smooth muscle contraction, and cell volume. Four sequence-related potassium channel genes - shaker, shaw, shab, and shal - have been identified in Drosophila, and each has been shown to have human homolog(s). This gene encodes a member of the potassium channel, voltage-gated, shaker-related subfamily. This member contains six membrane-spanning domains with a shaker-type repeat in the fourth segment. It belongs to the A-type potassium current class, the members of which may be important in the regulation of the fast repolarizing phase of action potentials in heart and thus may influence the duration of cardiac action potential.[provided by RefSeq, Mar 2011] (NCBI Entrez Gene Database, 3739)

Genes (3):
- CYP26B1 (cytochrome P450 family 26 subfamily B member 1)
- KCNA4 (potassium voltage-gated channel subfamily A member 4)
- LNX1 (ligand of numb-protein X 1)
